ZNF425 (zinc finger protein 425)
Homo sapiens, ChEA3 tissue library, upper GI

Content: genes co-expressed with the factor in samples of this tissue

Co-expressed genes (300):
RP11-15H20.2, PF4V1, TPM3P4, AC007899.3, RNF144A, IRF4, AC021016.7, RPL39P18, CTA-268H5.9, AC023283.1, POU5F1P5, CLEC12B, HSPA8P16, ABC7-42418200C9.1, C19orf25, TNFRSF25, MKRN9P, POTEB3, RP4-758J24.4, NXF4, RP11-420H19.3, RP1-34B20.4, CFAP144P1, PRAMEF1, RPS20P24,
PPIAL4A, AC005229.7, AC012671.2, PLCH1, RP11-566K19.12, RP11-404O13.4, RP11-241F15.10, ZPLD1, RP11-606M12.1, FAM153A, AC018892.9, RP3-347M6.1, RP11-120B7.1, RP11-306I1.1, FCRL1, ELAC1, NFYAP1, PNLIPP1, RP11-298C3.2, RPS4XP23, POLR3G, SEPTIN7P6, BTG3P1, FAM238B, TSPYL6,
SMOC1, CRYBB3, RP11-687F6.4, ZCRB1, FPGT-TNNI3K, IHO1, RPL18AP3, IVD, RP11-57C19.2, WSB1, SLC34A2, RPS10P20, RP13-580B18.1, PRSS54, RP3-342P20.2, ACTR6, RPSAP5, FAM86B2, CCDC200, ARHGAP15, CERT1, RP11-69L16.5, HERC4, SCGB3A2, SPMIP4,
RP11-301G23.1, RPS10P14, C16orf86, FAM120B, ATP6AP1, FAM81A, ZSCAN18, SLC25A16, CNBD1, AP000275.65, MCMDC2, RP11-162A12.3, POLR1G, HACL2, CYP2W1, SLC6A16, AC017081.1, AC017081.3, MIOX, CACNA2D3, EID2, SLC2A8, WNT5B, TDRD6, ANKS4B,
FGD5P1, KDM4B, DKKL1, PCDHGB9P, CLEC4M, AGXT, C1QTNF9, DALRD3, AC010677.5, KAZALD1, KIAA0319L, INTS11, CTB-159G17.4, APRT, RPL15P21, CETN3, ANAPC4, AC018463.5, FLT3LG, FBXO42, RP3-455J7.3, IAPP, MKKS, LRRC37A9P, ALKBH1,
LRRC37A7P, DHRS2, NFKBID, MOG, OLAH, RP11-400K9.1, PSTPIP1, AL365202.1, GAPT, NUDT16, BDH1, ZDHHC1, SLC35H1, HAUS7, BDKRB1, TCF24, MYO19, BMP8A, AL136097.1, COMMD2, COQ2, RPSAP8, STX10, NAA35, NUP42,
RP11-9J18.1, MNX1, ZNF559, GLMN, P2RY11, RP11-4M23.4, DNASE1, TCEAL8, MILR1, TNFAIP8, POLE4, F10, PYGM, CHKB, PRAMEF14, CATSPER2P1, NOS2P3, ZXDC, RNASEH2C, DSCR8, RPL28, ILDR1, ARHGAP30, CNDP1, RTCA,
CRADD, FAM106A, ABHD18, C11orf98, ELMOD1, PRPF38B, NUP58, GAD1, RP11-6J24.3, MSL1, TMED8, DNAJC5B, SCN11A, PTPRK, ZNF558, RP1-283E3.4, IMP3, HINFP, RPS6KL1, PSPC1, PFDN2, ARMCX2, AEBP2, KCTD13, DGCR6,
POTEH, GEMIN7, URAHP, RYK, SYT12, ASB18, BST1, FGFR3, PGBD5, BTN2A3P, CARM1LP, TATDN3, FOXH1, GTSF1, UNC5C, GLRA1, FAM185BP, CCL28, EXOSC9, NCOA6, AC005251.3, IAH1, ARHGAP24, OXA1L, EPOR,
AC002429.5, RBM41, RIMKLBP2, WAC, IGF2BP1, IKZF4, PPA2, ADAMTS7P4, ENAM, PIK3CG, MPP4, RP11-624L12.1, BCORL1, ELF2, RP11-462B18.1, RP11-360D2.2, HSPA8P8, MTCO3P21, AC002075.4, MAP3K7CL, ZNF350, NEIL3, SEC24B, RPL5P30, FAM220A,
H2BC26, CELA2A, PMS2, DEGS2, ZNF366, RP11-383G6.4, AGBL5, ADM2, TMEM89, EXOSC8, POLR1HASP, IGF1, CCT6B, XXBAC-BCX105D18.9, C17orf75, ST8SIA1, HAVCR2, RP11-133K1.1, HYAL4, TMEM161A, AC008759.1, PPT2-EGFL8, VTI1A, NOTCH2NLA, CIBAR1P2,
PRR27, PPIL4, ZNF320, KLB, JMJD6, ZNF597, SPIB, ZNF726, ZNF224, LENG1, RP11-851M3.1, MXD4, RAB24, TSC22D2, FABP2, NFE2L2, GLUD1P2, SPICE1, HERPUD2, TECPR2, RP11-204K16.1, C10orf143, RP11-621K7.1, ZNF8, HMGB1P41
